Organism: Homo sapiens
Source: Alliance of Genome Resources disease annotations
Evidence codes: IAGP association of genotype and phenotype; IEA electronic annotation; IEP expression pattern

Associated genes (20):
- BDNF (brain derived neurotrophic factor): marker, IEP PMID:21997550
- CLDN1 (claudin 1): marker, IEP PMID:25277410
- CRHR1 (corticotropin releasing hormone receptor 1): marker via orthology, IEA based on Crhr1 (Rno)
- CRHR2 (corticotropin releasing hormone receptor 2): marker via orthology, IEA based on Crhr2 (Rno)
- EFNB2 (ephrin B2): marker via orthology, IEA based on Efnb2 (Rno)
- EPHB2 (EPH receptor B2): marker via orthology, IEA based on Ephb2 (Rno) | implicated via orthology, IEA based on Ephb2 (Rno)
- FOS (Fos proto-oncogene, AP-1 transcription factor subunit): marker via orthology, IEA based on Fos (Rno)
- GDNF (glial cell derived neurotrophic factor): marker via orthology, IEA based on Gdnf (Rno)
- HTR3A (5-hydroxytryptamine receptor 3A): implicated, IAGP PMID:21420406
- HTR7 (5-hydroxytryptamine receptor 7): marker via orthology, IEA based on Htr7 (Rno)
- IKBKG (inhibitor of nuclear factor kappa B kinase regulatory subunit gamma): implicated via orthology, IEA based on Ikbkg (Rno)
- IL33 (interleukin 33): marker, IEP PMID:23172891
- LINC02210-CRHR1 (LINC02210-CRHR1 readthrough): marker via orthology, IEA based on Crhr1 (Rno)
- MIR21 (microRNA 21): marker, IEP PMID:23826144
- MLXIPL (MLX interacting protein like): implicated via orthology, IEA based on Mlxipl (Mmu)
- NOS3 (nitric oxide synthase 3): implicated via orthology, IEA based on Nos3 (Rno)
- PDIA3 (protein disulfide isomerase family A member 3): marker via orthology, IEA based on Pdia3 (Rno) | implicated via orthology, IEA based on Pdia3 (Rno)
- RNF43 (ring finger protein 43): implicated, IAGP PMID:29416670
- RPSA (ribosomal protein SA): marker via orthology, IEA based on Rpsa (Rno)
- RPSA2 (ribosomal protein SA 2): marker via orthology, IEA based on Rpsa (Rno)

Disease: irritable bowel syndrome
An intestinal disease that is characterized by chronic abdominal pain, discomfort, bloating, and alteration of bowel habits in the absence of any detectable organic cause.
Identifier: DOID:9778
Synonyms: IBD; irritable bowel syndromes; Irritable Colon; mucous colitis
Parent terms: is a syndrome; is a functional colonic disease
